Organism: Homo sapiens
Source: Harmonizome dataset Sanger Dependency Map Cancer Cell Line Proteomics
Set type: cell line
Association: gene-cell line associations by differential expression of genes across cell lines
Measurement: protein expression by mass spectrometry

Higher abundance (100):
ABCC4, ABCC6, ACAA2, ACADM, ACADVL, APOLD1, ARL6IP5, ATAD1, ATF2, BCL7C, BTBD8, CCDC117, CCDC51, CDC23, CHCHD2, CISD1, CKAP2, CLPX, COL1A2, CS, DARS2, DHX30, DNAJC16, ECM1, EML4,
FBXO7, FHL1, FKBP8, GDE1, GNG2, GOT1, HADHA, HADHB, HDAC1, HNRNPA0, HNRNPUL2, HPCAL1, IDH3G, IGF2BP3, IGHVII-60-1, IGSF1, INO80B, IRF2BPL, KIF20A, LARS2, LOC100129924, LOC440792, MRPL22, MRPS2, NDUFA8,
NDUFA9, NDUFAF7, NDUFS5, NDUFV1, NFKB2, NIBAN2, NT5DC2, NUCLEOLINP2, NUDT19, OR52N2, PCK1, PDF, PDHA1, PDP1, PLK1, PODXL, POLDIP2, POLE, PPP3CA, PRKDC, PRP4K, PTGR3, RBM12B, RDH13, RFX1,
RIF1, SCUBE1, SELPLG, SERPINF1, SF3B1, SFXN1, SHMT2, SLC25A11, SLC25A12, SLC39A14, SMPD4, SNRNP200, SPRY4, STAMBPL1, TIMM8A, TP53BP1, TPX2, TRBV7-6, TRIM23, TRIM32, TYK2, TYW1, UBAC2, YARS2, ZMYND8

Lower abundance (99):
- COG4 (component of oligomeric golgi complex 4)
- EPPK1 (epiplakin 1)
- DPH5 (diphthamide biosynthesis 5)
- DTX3L (deltex E3 ubiquitin ligase 3L)
- PPIP5K2 (diphosphoinositol pentakisphosphate kinase 2)
- SZRD1 (SUZ RNA binding domain containing 1)
- USP36 (ubiquitin specific peptidase 36)
- SLC27A2 (solute carrier family 27 member 2)
- VAC14 (VAC14 component of PIKFYVE complex)
- MLLT11 (MLLT11 transcription factor 7 cofactor)
- CNPY3 (canopy FGF signaling regulator 3)
- SLC5A3 (solute carrier family 5 member 3)
- METTL1 (methyltransferase 1, tRNA methylguanosine)
- SYNGR2 (synaptogyrin 2)
- DPYSL4 (dihydropyrimidinase like 4)
- SLBP (stem-loop histone mRNA binding protein)
- TCIRG1 (T cell immune regulator 1, ATPase H+ transporting V0 subunit a3)
- AKAP17A (A-kinase anchoring protein 17A)
- SEPHS2 (selenophosphate synthetase 2)
- DBH (dopamine beta-hydroxylase)
- TXN2 (thioredoxin 2)
- DNMT3A (DNA methyltransferase 3 alpha)
- C2CD2L (C2CD2 like)
- TRIP10 (thyroid hormone receptor interactor 10)
- LAT2 (linker for activation of T cells family member 2)
- JAM3 (junctional adhesion molecule 3)
- CDC50A (cell division cycle 50 P4-ATPase accessory subunit A)
- MAN1B1 (mannosidase alpha class 1B member 1)
- SDF2 (stromal cell derived factor 2)
- ACSL1 (acyl-CoA synthetase long chain family member 1)
- CD70 (CD70 molecule)
- POLR3F (RNA polymerase III subunit F)
- REPS1 (RALBP1 associated Eps domain containing 1)
- TRMT2A (tRNA methyltransferase 2A)
- NME7 (NME/NM23 family member 7)
- C18orf63 (chromosome 18 open reading frame 63)
- VPS37C (VPS37C subunit of ESCRT-I)
- NHSL3 (NHS like 3)
- HLA-B (major histocompatibility complex, class I, B)
- CDC42EP4 (CDC42 effector protein 4)
- TWNK (twinkle mtDNA helicase)
- NFATC2IP (nuclear factor of activated T cells 2 interacting protein)
- CHMP6 (charged multivesicular body protein 6)
- HMCES (5-hydroxymethylcytosine binding, ES cell specific)
- TAB1 (TGF-beta activated kinase 1 (MAP3K7) binding protein 1)
- HECTD3 (HECT domain E3 ubiquitin protein ligase 3)
- ARG2 (arginase 2)
- RABEPK (Rab9 effector protein with kelch motifs)
- QNG1 (Q-nucleotide N-glycosylase 1)
- PAX8 (paired box 8)
- ITFG1 (integrin alpha FG-GAP repeat containing 1)
- SATB1 (SATB homeobox 1)
- SRP19 (signal recognition particle 19)
- STAT2 (signal transducer and activator of transcription 2)
- COL4A2 (collagen type IV alpha 2 chain)
- DLX1 (distal-less homeobox 1)
- MNAT1 (MNAT1 component of CDK activating kinase)
- DHX40 (DEAH-box helicase 40)
- SP100 (SP100 nuclear body protein)
- TAP1 (transporter 1, ATP binding cassette subfamily B member)
- LIN7A (lin-7 cell polarity scaffold A)
- RAB43 (RAB43, member RAS oncogene family)
- SDC1 (syndecan 1)
- DCXR (dicarbonyl and L-xylulose reductase)
- RNPEP (arginyl aminopeptidase)
- PACS1 (phosphofurin acidic cluster sorting protein 1)
- COL6A3 (collagen type VI alpha 3 chain)
- ARK2N (arkadia (RNF111) N-terminal like PKA signaling regulator 2N)
- DCLK2 (doublecortin like kinase 2)
- DIMT1 (DIM1 rRNA methyltransferase and ribosome maturation factor)
- COMMD8 (COMM domain containing 8)
- RAVER2 (ribonucleoprotein, PTB binding 2)
- PPP4C (protein phosphatase 4 catalytic subunit)
- ITIH2 (inter-alpha-trypsin inhibitor heavy chain 2)
- COMMD9 (COMM domain containing 9)
- QRICH1 (glutamine rich 1)
- AGA (aspartylglucosaminidase)
- NAA20 (N-alpha-acetyltransferase 20, NatB catalytic subunit)
- VPS26B (VPS26 retromer complex component B)
- RLIG1 (RNA 5'-phosphate and 3'-OH ligase 1)
- ARHGAP18 (Rho GTPase activating protein 18)
- TMEM115 (transmembrane protein 115)
- SRR (serine racemase)
- MAP3K3 (mitogen-activated protein kinase kinase kinase 3)
- SEC23B (SEC23 homolog B, COPII component)
- CHMP7 (charged multivesicular body protein 7)
- MMP1 (matrix metallopeptidase 1)
- CNTNAP1 (contactin associated protein 1)
- KBTBD2 (kelch repeat and BTB domain containing 2)
- WBP2 (WW domain binding protein 2)
- SMAP1 (small ArfGAP 1)
- IFIT5 (interferon induced protein with tetratricopeptide repeats 5)
- COG1 (component of oligomeric golgi complex 1)
- MED8 (mediator complex subunit 8)
- TMA7 (translation machinery associated 7 homolog)
- PRKAR1B (protein kinase cAMP-dependent type I regulatory subunit beta)
- EFNB1 (ephrin B1)
- MAPT (microtubule associated protein tau)
- LPGAT1 (lysophosphatidylglycerol acyltransferase 1)

Gene set: Calu-6
cell line derived from Non-Small Cell Lung Carcinoma Tumour (Cell Model Passports, SIDM00921)
Link: https://cellmodelpassports.sanger.ac.uk/passports/SIDM00921
